GO term: specification of pronephric tubule identity
Species: Xenopus laevis
Database: Gene Ontology annotations
Description: The process in which the tubules arranged along the proximal/distal axis of the pronephric nephron acquire their identity.
Identifier: GO:0039005
Parent terms: is a specification of nephron tubule identity; part of pronephric nephron tubule morphogenesis
Child terms with annotated genes: specification of pronephric proximal tubule identity (1)
Aspect: biological process
Evidence codes: IMP mutant phenotype; ISS sequence or structural similarity

Genes annotated directly (3):
- irx1.L (iroquois homeobox 1 L homeolog): acts upstream of or within, IMP PMID:18715948
- irx1.S (iroquois homeobox 1 S homeolog): acts upstream of or within, ISS
- irx3.L (iroquois homeobox 3 L homeolog): acts upstream of or within, IMP PMID:17875669; IMP PMID:18715948

Further genes annotated to more specific terms (1):
wt1.S
